Organism: Homo sapiens
Source: DSigDB
Evidence: text mining of abstracts

Genes named with it (4):
- MMP2 (matrix metallopeptidase 2): PMID 23899323, 19412908, 19412908, 23260023, 21937229, 22257051
- MMP9 (matrix metallopeptidase 9): PMID 24900330, 19412908, 19412908, 22257051, 23989288
- MMP1 (matrix metallopeptidase 1): PMID 20726512, 23376997, 22257051, 23989288, 22771631
- HDAC2 (histone deacetylase 2): PMID 21742496, 20451378, 24972008, 20217840, 20217840, 24766560

Compound: PENFLURIDOL
